# ZNF44 (zinc finger protein 44)

Organism: Homo sapiens
Source: ChEA3 tissue library, circulatory
Content: genes co-expressed with the factor in samples of this tissue

Co-expressed genes (300):
CAPS2, ZNF441, SPEF2, PRDM5, TEX9, HLA-L, SHPRH, AC024560.3, STK33, ZNF37A, POLR1HASP, FAM47E, GOLGA2P5, CCDC122, CYB5R4, ZNF529, VNN3P, ERVW-1, ZNF471, NXNL2, CDKL5, ZNF233, BCLAF3, FGF13, MAGI2,
CFAP69, DELEC1, ZNF154, DDHD1, TPH2, TIGD1, SHC4, CLN5, CCDC30, LASP1NB, DPY19L2P2, CCDC148, EFCAB13, CCDC171, UTS2B, TRAPPC3L, CTD-2554C21.2, IGFL4, TTC34, KANSL1L, AKR1B15, ACSM2A, ZNF480, BMS1P1, ZNF670-ZNF695,
KIAA2012, OLA1P3, CCDC125, CECR7, PTGR2, ZNF141, ZSCAN30, ZNF439, DYNAP, CARINH, STK3, EPPIN, ZNF615, RPAP2, NOPCHAP1, GALR1, SPATA6L, C4BPB, ANKLE1, ASB4, CYP46A1, KMT2C, TMC2, MUC20, MTRFR,
MKLN1, AP3B2, ZNF280D, UNC80, EFCAB6, B4GALNT2, SERPINA10, KIAA0825, ATP10B, ZNF814, RNPC3, LECT2, NUDT16L2P, PPP2R2B, ZNF655, GRIA1, BLOC1S6, SNX13, LHFPL5, CHP2, SSBP2, NFX1, KLF8, ADH4, RP11-504P24.3,
POU5F2, NPAP1, ZNF91, RDH16, ZNF347, ZNF546, PPM1A, TMEM45A, ZNF37BP, PPP5D1P, UBN2, PCDHA4, ZNF549, CCDC66, EFHC1, MBD5, USP45, TMEM229B, RP11-646I6.3, SCART1, MYSM1, KLRD1, LINC02898, CCDC144BP, GOLGA2P11,
ASAH1, HELB, ZNF429, RP11-455G16.1, POTEC, HTN1, ARHGEF9, ZNF445, SULT1C5P, RASEF, GPR155, ZBTB37, RABGAP1L, ZNF283, ZEB2, AC008072.1, TEX35, RP11-453N18.1, RP11-153M7.3, MTO1, CCDC83, TAC4, LPP, AL023806.1, PUS7L,
ZDHHC17, ZDHHC15, C8orf34, AP002962.1, KCNT2, RP11-9J18.1, N4BP2L2, CFLAR, FAM151B, INPP4B, ZMYM6, ARHGAP5, CFL1P1, GADL1, ZNF470, HIPK3, KCNV1, RP11-33B1.1, ZNF736, CLEC4E, ADAM32, ZNF519, CTD-2311M21.2, INTU, CD180,
CC2D2B, RP11-124L9.2, PGBD2, SMG1, ZNF638, SZT2, DGKG, SPATA6, GABPB2, ACADSB, RCOR3, EYS, ASH1L, RP11-484L7.2, NEDD4, WHAMMP3, RP11-308D16.2, ABO, CCDC169, AGO3, ZNF264, TUT4, LNPEP, RP11-749H20.3, TBC1D32,
CLHC1, BRAF, RGSL1, APOL4, SOX5, ZC3H11D, ODF2L, MLYCD, ANKRD20A19P, CHRNA2, ORC4, PHC3, LYST, ACOT11, TSEN2, TET2, PURA, GPATCH2L, KCNJ13, NBEAL1, MAK, FBXO25, ZNF506, DLG2, CYB5R5,
ZNF562, ATXN7, EFCAB5, ZNF788P, LRRTM2, OR11A1, CYP4F11, SYN3, WDPCP, BEST3, KCNB1, PLEKHA5, ZNF780B, FRK, KYNU, MON2, FAM13B, MIPOL1, CCDC144A, SYNPO2, ATP9B, FAM228B, SLC25A36, NF1, SMIM8,
NOTCH2NLA, REV3L, AC073333.1, WDFY2, CHD9, GLB1L3, KIAA1328, TET1, ZNF621, FGGY, BRWD1, DMTF1, HTRA4, FMO5, CBLB, DOK6, ABCC9, HECTD2, ZNF791, JAK2, FAM135A, RALGAPA1, ARHGAP15, SMAD2, NTRK3,
PARP15, FBXL4, SYNE2, NUFIP2, KPNA5, USF3, ZNF160, WHAMMP2, TBL1XR1, ZNF782, FNTA, FTO, CCDC91, FAM241A, ATP6AP1L, XRCC2, CYSLTR1, PPP1R12B, RUFY3, DENND1B, GK5, SYNE1, AC092881.1, ACSBG1, ZNF667
